Organism: Homo sapiens
Source: PathWhiz, Enrichment Map gene sets

Genes (14):
BPNT1, IMPA1, INPP4A, INPP4B, INPP5J, IP6K1, IPMK, IPPK, ISYNA1, ITPK1, ITPKA, MINPP1, NUDT3, PPIP5K1

Pathway: Inositol Phosphate Metabolism
Identifier: PW088368
